4-hydroxybenzoate polyprenyltransferase activity
Caenorhabditis elegans, Gene Ontology annotations

Catalysis of the reaction: 4-hydroxybenzoate + an all-trans-polyprenyl diphosphate = a 4-hydroxy-3-all-trans-polyprenylbenzoate + diphosphate.

Identifier: GO:0008412
Synonyms: 4-HB polyprenyltransferase activity; para-hydroxybenzoate transferase activity; para-hydroxybenzoate-polyprenyl diphosphate transferase activity; para-hydroxybenzoate:polyprenyltransferase activity; PHB polyprenyl diphosphate transferase activity
Parent terms: is a prenyltransferase activity
Aspect: molecular function
Evidence codes: IBA biological aspect of ancestor; IEA electronic annotation

Genes annotated directly (1):
- coq-2 (4-hydroxybenzoate polyprenyltransferase, mitochondrial): enables, IEA; IBA
